Relations of Homo sapiens TNNC2 in MSigDB transcription factor motif sets, through Pathway Commons

TNNC2 has its expression controlled by CEBPA; CEBPB; CEBPD; HLF; MAZ; MEF2A; MYOD1; PAX5; REPIN1; TCF3; TFAP4; ZIC2; ZIC3.